Organism: Homo sapiens
Source: Harmonizome dataset Guide to Pharmacology Protein Ligands of Receptors
Set type: ligand (protein)
Association: receptor-ligand (protein) associations by expert curation
Measurement: association by literature curation

Genes (4):
- ADCYAP1R1 (ADCYAP receptor type I)
- SCTR (secretin receptor)
- VIPR1 (vasoactive intestinal peptide receptor 1)
- VIPR2 (vasoactive intestinal peptide receptor 2)

Set: VIP
vasoactive intestinal peptide. The protein encoded by this gene belongs to the glucagon family. It stimulates myocardial contractility, causes vasodilation, increases glycogenolysis, lowers arterial blood pressure and relaxes the smooth muscle of trachea, stomach and gall bladder. The protein also acts as an antimicrobial peptide with antibacterial and antifungal activity. Alternative splicing occurs at this locus and two transcript variants encoding distinct isoforms have been identified. [provided by RefSeq, Nov 2014] (NCBI Entrez Gene Database, 7432)
Link: http://www.guidetopharmacology.org/GRAC/LigandDisplayForward?ligandId=7432
